Organism: Candida tropicalis MYA-3404
Source: Gene Ontology annotations
Aspect: biological process
Evidence codes: IEA electronic annotation

Genes annotated directly (1):
- CHT4 (putative chitinase): acts upstream of or within, IEA

GO term: chitin catabolic process
The chemical reactions and pathways resulting in the breakdown of chitin, a linear polysaccharide consisting of beta-(1->4)-linked N-acetyl-D-glucosamine residues.
Identifier: GO:0006032
Synonyms: beta-1,4-linked N-acetylglucosamine catabolic process; beta-1,4-linked N-acetylglucosamine catabolism; chitin breakdown; chitin catabolism; chitin degradation
Parent terms: is a aminoglycan catabolic process; is a chitin metabolic process; is a glucosamine-containing compound catabolic process
